Organism: Homo sapiens
Source: MSigDB 2026.2.Hs, GO molecular function

Members (44):
MYG1, EXOSC9, SUPV3L1, DIS3L2, EXOSC5, CNOT2, NOCT, CNOT7, CNOT6L, CNOT8, EXOSC4, EXOSC2, DIS3, PNPT1, PDE12, CNOT6, DCP2, PLD4, EXOSC3, ERI1, CNOT1, DIS3L, POLRMT, TOE1, REXO2,
PAN2, XRN1, PARN, ERI3, ERI2, USB1, PNLDC1, EXD2, ISG20L2, CPSF3, EXOSC10, ISG20, EXOSC7, PLD3, XRN2, PAN3, DCPS, HELZ2, ZC3H12A

Gene list: GOMF_RNA_EXONUCLEASE_ACTIVITY
RNA exonuclease activity
Exact source: GO:0004532
